oxalacetic acid
Homo sapiens, DSigDB

Evidence: text mining of abstracts

Genes named with it (15):
- UBL4A (ubiquitin like 4A): PMID 20191270, 23898325, 20442401, 23801326, 22167202
- ME3 (malic enzyme 3): PMID 21071865, 20934777, 24895685, 21889053, 24386145, 23797660
- SLC25A16 (solute carrier family 25 member 16): PMID 24586303, 21524275, 23957584, 20485672, 24453970
- WDTC1 (WD and tetratricopeptide repeats 1): PMID 20524049, 22902746, 20026031, 20211682, 20230056, 24395786
- INS (insulin): PMID 24445237, 24963911, 23900421, 21240476, 21677268, 24497630
- CLEC4D (C-type lectin domain family 4 member D): PMID 20449759, 23886887, 21209090, 21468714, 23472183
- NDUFA5 (NADH:ubiquinone oxidoreductase subunit A5): PMID 24386145, 20226237, 20845078, 20831184, 23954305, 23795474
- DHDDS (dehydrodolichyl diphosphate synthase subunit): PMID 21237143, 23494154, 22392073, 23261600, 24198232, 23954305
- PCK2 (phosphoenolpyruvate carboxykinase 2, mitochondrial): PMID 22639360, 23719931, 22644065, 24913627, 20836890, 23275245
- ATP8A2 (ATPase phospholipid transporting 8A2): PMID 21889053, 21239375, 20524049, 20171189, 22339355, 22138819
- PCK1 (phosphoenolpyruvate carboxykinase 1): PMID 23466304, 23466304, 21398135, 24973213, 24973213, 24973213
- CFB (complement factor B): PMID 19815686, 24913627, 20363863, 24103325, 24184447, 20191270
- LDHA (lactate dehydrogenase A): PMID 22564612, 21439955, 23619337, 20664702, 22770870
- PC (pyruvate carboxylase): PMID 24882745, 20598931, 21209096, 21948049, 22492231, 23698000
- DECR1 (2,4-dienoyl-CoA reductase 1): PMID 21239375, 20707866, 20845078, 21865082, 23795474, 22682085
